Organism: Homo sapiens
Source: miEAA, NPInter mature

microRNAs (16):
hsa-miR-2054, hsa-miR-30d-3p, hsa-miR-30b-3p, hsa-miR-4307, hsa-miR-30a-3p, hsa-miR-1305, hsa-miR-3121-3p, hsa-miR-30c-1-3p, hsa-miR-616-3p, hsa-miR-30e-3p, hsa-miR-4282, hsa-miR-548k, hsa-miR-373-3p, hsa-miR-513a-3p, hsa-miR-7-1-3p, hsa-miR-302a-3p

microRNA set: B3GNT5
